Organism: Homo sapiens
Source: miEAA, miRPathDB GO Cellular component mature

microRNAs (24):
- hsa-miR-331-3p
- hsa-miR-1178-3p
- hsa-miR-200c-3p
- hsa-let-7c-3p
- hsa-miR-135a-5p
- hsa-miR-6875-5p
- hsa-miR-1-3p
- hsa-miR-124-3p
- hsa-miR-135b-5p
- hsa-miR-214-3p
- hsa-miR-221-3p
- hsa-miR-5194
- hsa-miR-199a-5p
- hsa-miR-133a-5p
- hsa-miR-3126-5p
- hsa-miR-651-3p
- hsa-miR-34a-5p
- hsa-miR-200b-3p
- hsa-miR-145-5p
- hsa-miR-218-5p
- hsa-miR-1914-3p
- hsa-miR-155-5p
- hsa-miR-138-5p
- hsa-miR-8084

microRNA set: lamellipodium
